Organism: Homo sapiens
Source: miEAA, HMDD precursor

microRNAs (1):
hsa-mir-155

microRNA set: Infectious Bursal Disease Virus
